Monocyte Spleen Mouse
Mus musculus, Enrichr library CellMarker 2024

Set type: marker genes of a cell type
Resource: http://bio-bigdata.hrbmu.edu.cn/CellMarker/

Genes (145):
Arhgdib Dctpp1 Cox8a Vps26c Psmd4 Ppp1r18 Adcy7 Nub1 Tmed3 Chst12 Slc25a4 Map3k3 Pigq Arpp19 Gatd1 Calm2 Commd7 Ifnar2 Gimap6 Hmgcl Add1 Ndufb5 Lgals3 Kcnn4 Prkacb
Klf13 Cyb5a Smc4 Prkd2 Dcaf15 Fkbp15 Rbm38 Itgb7 Tmem208 Abr Crip1 Rasal3 Vps16 Tpm1 Bin1 Klf2 Mrpl18 Hip1r Brd4 Gtf3a Tbc1d17 Ccnd1 Acap2 Cyp27a1 Hdac5
Fam168b Lrwd1 Hadhb Csk S1pr4 Nrm Cfp Cd7 Adipor1 Defa6 Hsd17b8 Clta App Pnn Foxo1 B9d2 Arhgef18 Tmem160 Hnrnpl Igsf8 Chka Srsf9 Slpi Il17ra Klf3
Ctnnb1 Cux1 Ppp1ca Etfa Herpud1 Naa10 Reep4 Wbp2 Vim Nipbl Ddx42 Ldb1 Mbtps1 Cdc42se2 Csnk1g2 Ddb1 Rasgrp2 Tcp11l2 Cst3 Dcxr Phax Myh9 Mrpl40 Grap Pithd1
Map4k1 Clic1 Cd3e Pnpla7 Npc1 Tmem59 Stk38 Aurkaip1 Mpc2 Sox9 Add3 Tprg1l Tbc1d10c Slc50a1 Ap1m1 Sumf1 Cdk5rap3 Saraf Csf1r Tspan32 Tmem14c Cxcr3 Bri3 Cd180 Tsnax
Nudt16l1 Dhx57 Wdfy4 Trim8 Arhgap1 Hspa1b Nbeal2 Emp3 Sgk1 Spi1 Ptpn6 Lime1 Grk2 Tpi1 Snx3 Hagh Selenop Alkbh7 Etfb Fxyd5
